GeneRIF Biological Term Annotations
Organism: Homo sapiens
Source: Harmonizome
Statements describing functions of genes distilled from biomedical publications

xl888: NRAS, WEE1
memo1: IRS1
  mediator of cell motility 1.  (NCBI Entrez Gene Database, 51072)
xlid: ARX, CUL4B, KDM5C, MTOR, TSC2
hepacam: CAV1, HEPACAM, MYC, VEGFA
paraoxon: ACHE, PLA2G7, PON1
  An aryl dialkyl phosphate where both the alkyl groups are ethyl and the aryl group is 4-nitrophenyl. (Chemical Entities of Biological Interest Ontology, CHEBI_27827)
spata18: SGCB, SPATA18, TP53
  spermatogenesis associated 18.  (NCBI Entrez Gene Database, 132671)
phosphoglucomutase: CALCOCO1, PGM1, PGM2
zbtb38: RBBP6, ZBTB38
  zinc finger and BTB domain containing 38. The protein encoded by this gene is a zinc finger transcriptional activator that binds methylated DNA. The encoded protein can form homodimers or heterodimers through the zinc finger domains. In mouse, inhibition of this protein has been associated with apoptosis in some cell types. [provided by RefSeq, Jun 2010] (NCBI Entrez Gene Database, 253461)
sinovenous: F2, F5, GPX3, MTHFR
smallpox: IFNG, IL18, IL18R1
  A viral infectious disease that results_in infection located_in skin, has_material_basis_in Variola virus, which is transmitted_by droplets from oral, nasal or pharyngeal mucosa, transmitted_by contact with the body fluids, or transmitted_by fomites. The infection results_in_formation_of lesions, first on the face, hands and forearms and later on the trunk. (Human Disease Ontology, DOID_8736)
xci: AR, F8, RLIM
tfrc1: MYC, TFRC
pih1d1: PIH1D1, RPAP3, SMARCB1
  PIH1 domain containing 1.  (NCBI Entrez Gene Database, 55011)
hcc1806: PRKD2, PRKD3
stx12: SNAP23, STX12
  syntaxin 12.  (NCBI Entrez Gene Database, 23673)
spdl1: CD274, PDCD1
  spindle apparatus coiled-coil protein 1.  (NCBI Entrez Gene Database, 54908)
hogg1ser326cys: OGG1, XRCC1
tfiiic1: BDP1, GTF3C1
pael: GPR37, PACRG
frmd5: CTNND1, FRMD5, ITGB5, ROCK1
  FERM domain containing 5.  (NCBI Entrez Gene Database, 84978)
cd3gamma: AP2M1, CD247, CD3D, CD3E, CD3G
ifna1: ADRB2, IFNA1, IFNA2, IFNA5, TLR9
  interferon, alpha 1. The protein encoded by this gene is produced by macrophages and has antiviral activity. This gene is intronless and the encoded protein is secreted. [provided by RefSeq, Sep 2011] (NCBI Entrez Gene Database, 3439)
mt4: IL16, MAPK14, MRPL37
  metallothionein 4.  (NCBI Entrez Gene Database, 84560)
humanpapillomavirus: BCL2, BIRC5, CD44
sh3pxd2a: ADAM12, LEP, SH3PXD2A
  SH3 and PX domains 2A.  (NCBI Entrez Gene Database, 9644)
spag5: MTOR, SPAG5
  sperm associated antigen 5. This gene encodes a protein associated with the mitotic spindle apparatus. The encoded protein may be involved in the functional and dynamic regulation of mitotic spindles. [provided by RefSeq, Jul 2008] (NCBI Entrez Gene Database, 10615)
hif1alphammp1: HIF1A, MMP1
btnl2: BTNL2, DDX39B, HLA-DQB1, HLA-DRB1
  butyrophilin-like 2.  (NCBI Entrez Gene Database, 56244)
daao: DAO, DAOA
xloc006942: E2F1
